RPS3P6 (Homo sapiens): relations recorded in curated interaction databases

RPS3P6 interacts with TRIM25 (BioGRID) [PMID 29117863].